# agammaglobulinemia 1

Organism: Rattus norvegicus
Source: Rat Genome Database disease ontology annotations
Evidence codes: ISO sequence orthology

An agammaglobulinemia that has material basis in homozygous or compound heterozygous mutation in the mu heavy-chain gene (IGHM) on chromosome 14q32.

Genes annotated directly (1):
- Btk (Bruton tyrosine kinase): ISO from ClinVar PMID:11668622

Identifier: DOID:0081136
Synonyms: Agammaglobulinemia 1, Autosomal Recessive; AGM1; autosomal recessive agammaglobulinemia due to IGHM defect
Parent terms: is a autosomal recessive disease; is a agammaglobulinemia
